Gene set: Occupational Diseases
Species: Homo sapiens
Database: Harmonizome dataset HuGE Navigator Gene-Phenotype Associations
Set type: phenotype
Association: gene-phenotype associations by automated GWAS curation
Measurement: genetic association by text-mining

Genes (404):
ABHD13, ACAN, ACE, ACOXL, ADRB1, ADRB2, AHR, AICDA, ALAD, ALDH2, ANKRD49, ANO1, APOE, AR, ARF1, BAX, BCL10, BCL2, BCL2A1, BCL2L1, BCL2L10, BCL2L11, BCL6, BCL7A, BCL7C,
BIVM, BLM, BMAL1, BRCA1, BRCA2, C1orf52, C3, CARD8, CASP1, CASP10, CASP14, CASP1P2, CASP2, CASP3, CASP4, CASP5, CASP6, CASP7, CASP8, CASP8AP2, CASP9, CAT, CCDC97, CCND1, CCR5,
CD14, CD27, CD28, CD4, CD40, CD5, CD70, CD79B, CD81, CDH5, CDKN1A, CDKN2A, CELA2B, CENPM, CFAP251, CFLAR, CHMP7, CHRNA3, CHUK, CLASRP, CLCN1, CLDN6, CLDN9, CLOCK, CLPTM1,
COL11A2, COL2A1, COL9A2, COL9A3, COMT, CRY1, CRY2, CSF3, CTNNA3, CTR9, CWF19L1, CXCL8, CXCR1, CXCR2, CYP1A1, CYP1A2, CYP1B1, CYP2D6, CYP2D7, CYP2E1, CYP2F1, CYP2J2, CYP2S1, CYP3A4, DECR1,
DHDH, DKK4, DNAJC16, DNAJC8P1, DRC5, EDN1, EGFR, EPHX1, ERCC1, ERCC2, ERCC3, ERCC5, ERCC6, ESD, ESPN, FADD, FAS, FASLG, FCER1A, FCGR1BP, FCGR2A, FLACC1, FLG, FRY, GADD45A,
GBF1, GC, GCLC, GCLM, GDF5, GGT1, GH1, GJA10, GJB2, GNB5, GPR162, GPX1, GPX2, GPX3, GPX4, GSDMB, GSR, GSS, GSTM1, GSTM3, GSTP1, GSTT1, GYS1, HHIP, HLA-A,
HLA-B, HLA-C, HLA-DOA, HLA-DPB1, HLA-DQA1, HLA-DQA2, HLA-DQB1, HLA-DRB1, HLA-DRB3, HLA-DRB4, HLA-DRB5, HLA-E, HP, HSP90AB1, HSPA1A, HSPA1B, HSPA1L, HSPA6, ICAM1, ICAM4, ICAM5, IFNAR2, IFNG, IFTAP, IKBKB,
IL10, IL10RA, IL10RB, IL12A, IL12B, IL12RB1, IL12RB2, IL13, IL15, IL18, IL18R1, IL19, IL1A, IL1B, IL1R1, IL1R2, IL1RN, IL2, IL2RB, IL33, IL33R, IL36R, IL4, IL4R, IL5,
IL6, IL6R, IL6ST, IL9, INSL3, IRF4, IRGQ, JAK3, KDSR, KLC1, LAG3, LIG1, LIG3, LIG4, LINC00467, LMO2, LOC390998, LPO, LST1, LTA, LTBR, LY96, MANBA, MAP3K2, MCM4,
MCUB, MDM2, MDN1, METTL21EP, MIIP, MMP1, MMP12, MMP3, MMP9, MPO, MRE11, MRPL4, MRPS33P1, MSLN, MT1A, MT1E, MT1G, MT1M, MT2A, MT4, MTF1, MUC5B, MUTYH, MYC, MYD88,
MYH1, N4BP2L1, NAT2, NBN, NCF2, NCF4, NDUFB3, NFKB1, NFKB2, NFKBIA, NFKBIE, NFKBIL1, NFRKB, NLRP3, NOL3, NOS1, NOS2, NOS3, NPAS2, NQO1, NR3C1, NUDT1, OGG1, ORMDL3, P3H3,
PABPN1, PER1, PFN4, PHAF1, PIM1, PLA2G12A, PLEKHG5, POLR1G, POLR2E, PON1, PON2, PPP1R13L, PPP1R3E, PRDM10, PRIMPOL, PRKDC, PSD, PTMS, PUS10, RAB15, RAC1, RAC2, RAD50, RAD51, RAD54L,
RAG1, RAG2, RCOR3, REL, RELA, RELB, RFFL, RHOA, RHOBTB2, RIPK1, RIPK2, RMDN3, RNF175, RNF5, RPL13P2, RPS19, SCN4A, SCNN1A, SDF4, SELENOP, SENP3, SERPINA1, SERPINB8P1, SF3B6, SFTPB,
SIPA1, SIRT1, SLC25A48, SLC35B2, SLC6A4, SMAD3, SOD1, SOD2, SOD3, SPINK5, SRP14P1, SULT1A1, TANK, TAPBPL, TBC1D27P, TEKTL1, TEX12, TGFB1, THOC6, TIMELESS, TIMP2, TLR1, TLR10, TLR2, TLR4,
TLR6, TMEM139, TMEM151B, TMEM45B, TNF, TNFRSF10A, TNFRSF10A-DT, TNFRSF10B, TNFRSF10C, TNFRSF10D, TNFRSF12A, TNFRSF13B, TNFRSF13C, TNFRSF14, TNFRSF17, TNFRSF1A, TNFRSF1B, TNFRSF25, TNFRSF8, TNFRSF9, TNFSF10, TNFSF12, TNFSF13B, TNFSF14, TNFSF18,
TNFSF4, TNFSF8, TNFSF9, TNIP1, TP53, TP53I3, TPX2, TRADD, TRAF2, TRAF5, TRAF6, TRPM5, TUBB4A, UGT1A6, UGT1A7, VCAM1, VDR, VEGFA, VPS37C, WRN, XDH, XRCC1, XRCC2, XRCC3, XRCC4,
ZFYVE21, ZNF575, ZNF830, ZSWIM9
